Phenotype: abnormal replication fork processing
Species: Schizosaccharomyces pombe
Database: PomBase single-locus phenotype annotations
Description: A cell phenotype observed in the vegetative growth phase of the life cycle in which replication fork processing is abnormal. Replication fork processing is process in which a DNA replication fork that has stalled (due to DNA damage, DNA secondary structure, bound proteins, dNTP shortage, or other causes) is repaired and replication is restarted.
Identifier: FYPO:0003586
Synonyms: abnormal collapsed replication fork processing; abnormal recovery from replication fork arrest; abnormal recovery from replication fork stalling; abnormal replication fork processing during vegetative growth
Parent terms: is a DNA metabolism phenotype during vegetative growth; is a abnormal cellular process during vegetative growth
Child terms with annotated genes: loss of gross chromosomal rearrangement during replication fork processing (5); increased gross chromosomal rearrangement during replication fork processing (1); decreased replication slippage during replication fork processing (10); delayed onset of replication fork processing (9); increased DNA resection during replication fork processing (8); increased mitotic sister chromatid bridge formation during replication fork processing (1); abolished DNA resection during replication fork processing (2); decreased DNA resection during replication fork processing (2); decreased replication fork processing (6); decreased replication fork colocalization with nuclear pore complex (10); increased replication slippage during replication fork processing (2)

Genes whose perturbation gives this phenotype (1):
- fft3 (protein Fft3): fft3delta (deletion, Other) PMID:31575705

Further genes annotated to more specific terms (34):
bdf1, mst1, rad50, rqh1, rad51, cdc45, rpn10, rev7, bdf2, alm1, ctf18, pcf2, exo1, ulp1, pli1, mcm4, pku70, swi1, hhf2, rad3, nup132, hst4, nup61, nup60, rfp2,
slx8, rfp1, pcf1, pmt3, crb2, ctp1, rad52, pcf3, cds1
